Factor: Rest (RE1-silencing transcription factor)
Species: Rattus norvegicus
Database: ChIP-Atlas target genes
Method: ChIP-seq peaks within 1 kb of the transcription start site, averaged over public experiments; at most 1,000 genes are listed

Genes ranked by mean peak score (316):
LOC499584, Npas4, Cacng2, Iqsec3, Scrt1, Celsr3, Glra1, Snap25, Xkr7, Vezf1, Chgb, L1cam, Mapk8ip2, Svop, Cacng3, Srrm3, Tph2, Denr, Chrnb2, Hrh3, Gpr158, Sez6l2, Scg2, Grin1, Celf6,
Prmt8, Yif1a, Bsn, Actl6b, Ap3b2, Slc39a3, Syndig1l, Sez6, Lrp11, Styxl1, Mdh2, Slc12a5, Nxph1, Rph3a, Scamp5, Trim67, Marchf11, Disp2, Ttc9b, Stmn3, Ptprn2, Gsx1, Cartpt, Gja10, Kcnh6,
Cyb5r4, Vwc2l, Fbll1, Cdk12, Bicdl1, Cntnap5b, Oprm1, Nrsn1, Unc13a, Ankrd34c, Barhl1, Wdr77, Atp5pb, Calb1, Gdap1l1, Celf4, Fam163b, Kcns2, Lamp1, Slc26a8, Mapk14, Mad1l1, Qrich1, Ntsr2, Cacna1b,
Trpc7, Kcnk12, Psmd5, Gabrb3, Cplx2, Rundc3a, Grik4, Kcnc1, Gabrd, Hcn3, C1h6orf120, Pgbd5, Chga, Clvs1, Rbm39, Golm2, Olr1481, Uhrf2, Htr5a, Sst, Gucy2e, Gabrg2, Ric3, Cntnap5c, Slc25a4,
Puf60, Scrt2, Relch, Pign, Creld2, Alg12, Srrm4, Ptprn, Kmt5b, Chrm4, Scg3, Fstl5, Kcnh4, Banp, Trpm3, Vgf, Eif5, Bdnf, Mob1a, Krt86, Ccdc62, Slc17a6, Gdi2, Diras1, Resp18,
Rps28, Ndufa7, Sugp1, Mau2, Ttc14, Slc25a11, Rnf167, Vdac3, Scn3b, Vmac, Ndufa11, Nms, Zbtb40, Supt5h, Scgn, Hs3st2, Ptprr, Tmem209, Ssmem1, Ankfy1, Slitrk1, Ppfia3, Nppb, Lsm14a, Prlhr,
Scn2a, Drd2, Gria2, Atp6v1b2, Atf2, Slc5a11, Bsx, Btbd10, Disp3, Dctn2, Nefm, Rpp38, Myef2, Rab33b, Cul5, Mapk11, Rxfp3, Rab3c, Or1e18, Slc6a5, Copb2, Chpf, Cntnap5bl1, Grb10, Rtn2,
Edrf1, Pex5l, Ucn, Micos10, Crh, Neurod4, Nptn, Yod1, Pfkfb2, Smpd3, Trim9, Pcsk2, Pclo, Wdr6, Tubgcp5, Rpl26, Rims2, Lrp3, Tas1r1, Vip, Olr1469, Celf3, Or1e16, Or1e1, Lrit2,
Srsf10, Calm2, Brf1, Rpl10a, Gnb2, Or1e1c, Synj1, Hhatl, Rraga, Camk2d, Fadd, Gpr19, Xpc, Slc35b4, Lsm3, Icmt, Kcnb1, C5h1orf94, Rps19l2, Mms22l, Slc35g2, Tsen54, Map2k2, Caskin2, Zfp414,
Ssr1, Cplx1, Elavl3, Phf12, Cltc, Abi1, Eif4a3, Tcerg1l, Cplx3, Hspa4, Drc4, Ireb2, Pten, Aga, Sf3a2, Plekhj1, Lsm8, Pomc, Atf7, Lhfpl5, Rab39a, Tsr3, Nps, Gnptg, Rpl7a,
Med22, Tspyl1, Syt4, Pde4d, Gid8, Zfat, Grm1, Or1e16d, Nop14, Grk4, Npm1, Cabp1, Gucy1a2, Adnp, Pum3, Trip12, Fbxo36, Dbr1, Slc15a4, Gpr6, Tmco1, Ppp4r3b, Epha10, Stxbp4, Tmem134,
Slc39a7, Rxrb, Mrps7, Gga3, Med1, Slc39a9, Erh, Troap, Sec23ip, Naa25, Ska3, Mrpl57, Agl, Dnajc27, Nabp2, Ctnna2, Spetex2e, Spetex2d, Spetex2c, Spetex2a, Mre11, Ankrd49, Tmem18, Spire2, Cand1,
Zfp386, Thap7, Matr3, Eloa2l, Ift74, Clptm1, RT1-CE2, Coxfa4l3, Galnt9, Ckmt1, Tigd3, Ccnt1, Sprtn, Spc25, Exoc8, Zfp317
